Organism: Gallus gallus
Source: Gene Ontology annotations
Aspect: biological process
Evidence codes: IEA electronic annotation

Genes annotated directly (1):
- ABCC5 (ATP binding cassette subfamily C member 5): involved in, IEA

GO term: cGMP transport
The directed movement of cyclic GMP (cGMP), into, out of or within a cell.
Identifier: GO:0070731
Synonyms: cyclic GMP transport
Parent terms: is a guanine nucleotide transport; is a purine ribonucleotide transport; is a cyclic nucleotide transport
